Organism: Mus musculus
Source: Alliance of Genome Resources disease annotations
Evidence codes: IEA electronic annotation

Associated genes (1):
- Cast (calpastatin): implicated via orthology, IEA based on CAST (Hsa)

Disease: PLACK syndrome
An skin disease characterized by peeling skin in association with leukonychia, acral punctate keratoses, cheilitis, and knuckle pads that has material basis in homozygous mutation in the CAST gene on chromosome 5q15.
Identifier: DOID:0070526
Synonyms: CAST-RELATED CONDITION; PEELING SKIN-LEUKONUCHIA-ACRAL PUNCTATE KERATOSES-CHEILITIS-KNUCKLE PADS SYNDROME; peeling skin with leukonychia, acral punctate keratoses, cheilitis, and knuckle pads; PLACK
Parent terms: is a peeling skin syndrome; is a keratosis; is a cheilitis; is a Leukonychia Totalis
